# response to starvation

Organism: Xenopus tropicalis
Source: Gene Ontology annotations
Aspect: biological process
Evidence codes: IBA biological aspect of ancestor

Any process that results in a change in state or activity of a cell or an organism (in terms of movement, secretion, enzyme production, gene expression, etc.) as a result of a starvation stimulus, deprivation of nourishment.

Genes annotated directly: involved in, IBA (10):
bcas3, foxo3, gip, hcrt, pck1, pck2, stk35, ulk1, ulk2, ulk3

Further genes annotated to more specific terms (53):
asns, atg14, atg5, atg7, becn1, cartpt, cartptl, eif2ak4, eif2s1, flcn, foxo1, gabarap, gabarapl1, gabarapl2, gcn1, impact, jmy, kics2, lamp2, LOC100492550, LOC100496229, LOC116406645, LOC116406646, map1lc3a, map1lc3b,
map1lc3c, MGC145330, mios, nprl2, nprl3, pak1, pak2, pak3, pak4, pak6, prkag1, prkag2, prkag3, rnf152, rptor, rraga, rragc, rragd, samtor, seh1l, sesn1, sesn2, sesn3, vps41, wdr24,
wdr45b, wdr59, xpr1

Identifier: GO:0042594
Parent terms: is a response to stress; is a response to nutrient levels
Child terms with annotated genes: cellular response to starvation (53); response to amino acid starvation (19)
